Organism: Homo sapiens
Source: Harmonizome dataset GO Cellular Component Annotations 2015 (part 2 of 2)
Set type: cellular component

Genes, continued:
METTL18, METTL21A, METTL23, MEX3B, MEX3C, MFSD2A, MGA, MGRN1, MIB1, MIB2, MICA, MICAL1, MICAL2, MICAL3, MID2, MIEN1, MIER1, MIF, MIF4GD, MINK1, MIOS, MIOX, MIS18A, MKI67, MKNK1,
MKNK2, MKS1, MLC1, MLF1, MLF2, MLKL, MLLT1, MLLT10, MLST8, MLX, MLXIPL, MLYCD, MME, MMP14, MMP28, MMS19, MNAT1, MNDA, MOAP1, MOB1B, MOB2, MOB4, MOCS2, MOK, MORC2,
MOS, MOSPD1, MPDZ, MPHOSPH6, MPHOSPH8, MPHOSPH9, MPLKIP, MPP4, MPRIP, MRI1, MRPL28, MRPS16, MRPS35, MRTFA, MRTFB, MRTO4, MSH6, MSI1, MSI2, MSMP, MSN, MSRA, MSRB1, MSTN, MSTO1,
MSX1, MT1A, MT1B, MT1E, MT1F, MT1G, MT1H, MT1M, MT1X, MT2A, MT3, MTA1, MTAP, MTCL1, MTDH, MTERF4, MTF2, MTFR1, MTM1, MTMR1, MTMR12, MTMR2, MTMR3, MTMR6, MTMR9,
MTOR, MTR, MTRNR2L1, MTRNR2L10, MTRNR2L2, MTRNR2L3, MTRNR2L4, MTRNR2L5, MTRNR2L6, MTRNR2L7, MTRNR2L8, MTRNR2L9, MTRR, MTSS1, MUL1, MVB12A, MVP, MX1, MX2, MXI1, MYADML2, MYBBP1A, MYCBP, MYCBPAP, MYEF2,
MYH10, MYH14, MYH6, MYH7, MYH8, MYH9, MYLIP, MYLK, MYLK2, MYLK3, MYO10, MYO15A, MYO16, MYO19, MYO1A, MYO1B, MYO1C, MYO1E, MYO3A, MYO3B, MYO5A, MYO6, MYO7A, MYO9B, MYOD1,
MYT1, NAA10, NAA15, NAA16, NAA20, NAA25, NAA30, NAA35, NAA38, NAA50, NAA80, NAAA, NABP1, NABP2, NACA, NACA2, NACAD, NACC1, NADSYN1, NAE1, NAF1, NAGA, NAIP, NANOS1, NANOS2,
NANOS3, NANS, NAP1L4, NAPEPLD, NAPRT, NARS1, NASP, NAV1, NAXE, NBAS, NBPF1, NBPF11, NBPF15, NBPF3, NBPF4, NBPF6, NBPF7P, NBPF9, NCAPD2, NCAPG, NCAPH, NCBP1, NCBP2, NCCRP1, NCF2,
NCK1, NCK2, NCOA1, NCOA2, NCOA3, NCOR1, NCS1, NDC1, NDEL1, NDFIP2, NDOR1, NDRG1, NDRG2, NDRG3, NDRG4, NDUFA12, NDUFA13, NDUFAF1, NDUFC2, NECAB1, NECAB2, NECAB3, NEDD4, NEDD4L, NEDD9,
NEFH, NEFL, NEIL1, NEIL2, NEK1, NEK2, NEK3, NEK4, NEK6, NEK7, NEK8, NELFA, NELFB, NELL1, NES, NEU2, NEURL1B, NEUROD1, NEUROG3, NF1, NF2, NFAT5, NFATC1, NFATC2, NFATC2IP,
NFATC3, NFATC4, NFE2, NFE2L2, NFKB1, NFKB2, NFKBIA, NFKBIE, NFS1, NFU1, NFX1, NGDN, NGLY1, NHERF1, NHERF2, NHP2, NHS, NIBAN1, NIBAN2, NIF3L1, NIFK, NIT2, NKAP, NKD1, NKIRAS1,
NKIRAS2, NKX2-5, NLRC3, NLRC4, NLRC5, NLRP10, NLRP12, NLRP2, NLRP3, NLRP6, NLRP8, NLRP9, NMBR, NMD3, NME1, NME8, NME9, NMI, NMRAL1, NMT1, NMT2, NOBOX, NOCT, NOD1, NOD2,
NOL3, NOL4L, NOL8, NOLC1, NOP56, NOP58, NOS1, NOS2, NOS3, NOSIP, NOTCH3, NOX3, NOXA1, NPAS3, NPAT, NPEPL1, NPM1, NPSR1, NPY5R, NQO1, NQO2, NR0B1, NR0B2, NR1D1, NR1H2,
NR1I3, NR3C1, NR4A1, NR4A2, NR5A2, NRBF2, NRBP2, NREP, NRF1, NRG1, NRIP2, NRK, NSD2, NSF, NSFL1C, NSG1, NSMAF, NSMCE1, NSMCE3, NSMF, NSUN2, NT5C, NT5C3A, NT5C3B, NT5E,
NTAN1, NTMT1, NTMT2, NTN1, NTRK3, NUAK1, NUAK2, NUB1, NUBP1, NUBP2, NUCKS1, NUDC, NUDCD1, NUDCD2, NUDT1, NUDT14, NUDT16, NUDT16L1, NUFIP2, NUMA1, NUMBL, NUP153, NUP205, NUP42, NUP50,
NUP54, NUP62, NUPR1, NUSAP1, NUTM1, NVL, NXF3, NXF5, NXT1, NXT2, OAS3, OASL, OBSL1, OCA2, OCRL, ODAD4, ODAM, ODC1, OGFOD1, OGFR, OGT, OIP5, OLA1, OLIG2, OMP,
OPA1, OPRD1, OPTN, ORC1, ORC4, ORC5, OSBP, OSBPL1A, OSBPL9, OSGEP, OSTF1, OSTM1, OTUB1, OTUD7A, OTUD7B, OTULIN, OTX2, OVCA2, OXSM, OXSR1, P2RX6, P2RX7, P4HA2, PA2G4, PABPC1,
PABPC3, PABPC4, PABPN1, PABPN1L, PACSIN1, PACSIN2, PACSIN3, PADI1, PADI2, PADI3, PADI4, PADI6, PAF1, PAFAH1B2, PAFAH1B3, PAFAH2, PAIP1, PAIP2, PAIP2B, PAK1, PAK2, PAK3, PAK5, PAK6, PALLD,
PALM3, PALMD, PALS1, PANK3, PANK4, PANX2, PAPOLA, PAPOLB, PAPOLG, PARD6B, PARG, PARK7, PARN, PARP10, PARP14, PARP4, PARP9, PARPBP, PARVA, PARVG, PASK, PATL2, PATZ1, PAWR, PAX6,
PBLD, PBOV1, PBX1, PC, PCBD1, PCBP1, PCBP2, PCBP4, PCDHB4, PCF11, PCK1, PCLAF, PCM1, PCMT1, PCMTD1, PCMTD2, PCNA, PCNT, PCOTH, PCSK9, PCYT1B, PDCD10, PDCD2, PDCD2L, PDCD4,
PDCD5, PDCD6, PDCD6IP, PDCL, PDCL3, PDE2A, PDE4DIP, PDGFB, PDGFC, PDGFRA, PDGFRB, PDK2, PDLIM1, PDLIM3, PDLIM7, PDPK1, PDPR, PDRG1, PDSS2, PDXK, PDZD2, PDZK1, PEA15, PEAK1, PEBP1,
PEF1, PEG10, PEG3, PELO, PELP1, PER1, PER2, PER3, PERM1, PES1, PEX1, PEX19, PEX5, PEX6, PFAS, PFDN2, PFDN4, PFDN5, PFDN6, PFN2, PFN3, PFN4, PGAM1, PGK2, PGM1,
PHACTR4, PHB1, PHF1, PHF2, PHF20, PHLDA2, PHLDA3, PHLDB2, PHLPP2, PHTF1, PHYHIPL, PI4K2B, PI4KB, PIAS3, PIAS4, PICK1, PID1, PIDD1, PIK3C2A, PIK3CG, PIK3R1, PIK3R5, PIM1, PIM2, PIM3,
PIMREG, PIN1, PINK1, PINX1, PIP4K2C, PIP5K1A, PIP5KL1, PIR, PITPNA, PITPNC1, PITPNM1, PITX1, PITX2, PIWIL1, PIWIL2, PIWIL3, PIWIL4, PJA1, PJA2, PKD1, PKD2, PKHD1, PKIA, PKIB, PKIG,
PKM, PKN1, PKN2, PKNOX1, PKNOX2, PKP4, PLA2G4A, PLA2G6, PLA2G7, PLAAT2, PLAT, PLCB1, PLCD1, PLCD4, PLCE1, PLCG1, PLCH1, PLCH2, PLCL1, PLCL2, PLEC, PLEK, PLEK2, PLEKHA1, PLEKHA2,
PLEKHA4, PLEKHA7, PLEKHB1, PLEKHG5, PLEKHG6, PLEKHH2, PLEKHM1, PLEKHM2, PLEKHO1, PLIN3, PLIN4, PLIN5, PLK1, PLK3, PLK5, PLPBP, PLPP5, PLS1, PLS3, PLXDC1, PLXNA1, PMFBP1, PML, PMP2, PMS2,
PNCK, PNISR, PNMA1, PNN, PNP, PNPLA1, PNPO, PNPT1, PODN, PODXL, POGZ, POLA1, POLA2, POLB, POLD1, POLDIP3, POLE, POLH, POLR1A, POLR1B, POLR1G, POLR2C, POLR3D, POMC, POMP,
POT1, POU1F1, POU2AF3, POU2F2, POU2F3, POU5F1, PPA1, PPEF2, PPFIA1, PPFIA2, PPHLN1, PPIAL4A, PPIAL4D, PPIC, PPID, PPIG, PPIH, PPIL2, PPIP5K1, PPM1G, PPM1H, PPP1CA, PPP1CC, PPP1R11, PPP1R12A,
PPP1R12B, PPP1R12C, PPP1R13B, PPP1R13L, PPP1R14A, PPP1R14B, PPP1R14C, PPP1R14D, PPP1R15A, PPP1R18, PPP1R1A, PPP1R1B, PPP1R1C, PPP1R3G, PPP1R42, PPP1R7, PPP1R8, PPP1R9B, PPP2R2D, PPP2R3C, PPP2R5A, PPP2R5B, PPP2R5E, PPP3CA, PPP4C,
PPP4R2, PPP4R3A, PPP4R3B, PPP4R4, PPP5C, PPP6R1, PPP6R2, PPP6R3, PQBP1, PRC1, PRCD, PRDM1, PRDX1, PRDX2, PRDX3, PRDX5, PRDX6, PREP, PREX1, PRICKLE2, PRKAA1, PRKAA2, PRKAR2A, PRKAR2B, PRKCA,
PRKCB, PRKCD, PRKCE, PRKCH, PRKCI, PRKCZ, PRKD1, PRKD2, PRKD3, PRKG1, PRKN, PRKRA, PRKX, PRLH, PRMT1, PRMT2, PRMT2IP, PRMT3, PRMT5, PRMT9, PRNP, PROX1, PRPF19, PRPF3, PRPF40A,
PRR11, PRRC2A, PRSS21, PRSS36, PRSS42P, PRSS50, PRSS54, PRUNE1, PRUNE2, PRX, PRXL2A, PRXL2B, PSAPL1, PSAT1, PSMA3, PSMA4, PSMA5, PSMA6, PSMB3, PSMB6, PSMB7, PSMB9, PSMC1, PSMC2, PSMC4,
PSMC5, PSMD10, PSMD3, PSMD4, PSMD9, PSME1, PSME3, PSMF1, PSMG1, PSPC1, PSPH, PSRC1, PTEN, PTF1A, PTGES3, PTGFR, PTGR1, PTGR2, PTGS1, PTGS2, PTH1R, PTHLH, PTK2, PTK2B, PTK6,
PTMA, PTP4A1, PTP4A2, PTPA, PTPN11, PTPN12, PTPN13, PTPN14, PTPN18, PTPN20, PTPN21, PTPN22, PTPN23, PTPN3, PTPN4, PTPN6, PTPN7, PTPN9, PTPRE, PTPRM, PTS, PTTG1, PTTG1IP, PTTG2, PUM2,
PURA, PVALB, PVR, PXDNL, PXK, PXMP2, PXN, PYCARD, PYCR2, PYDC2, PYGB, PYGL, PYM1, QARS, QDPR, QKI, QPRT, QTRT2, RAB11FIP1, RAB13, RAB15, RAB23, RAB28, RAB29, RAB30,
RAB3B, RAB3GAP1, RAB3GAP2, RAB40AL, RAB5A, RABEP2, RABL6, RAC1, RACK1, RAD23A, RAD23B, RAD51, RAD51C, RAD51D, RAD9A, RAE1, RAF1, RAI14, RALGAPA1, RALGAPA2, RALGPS1, RALGPS2, RAMP2, RAN, RANBP1,
RANBP17, RANBP3, RANBP6, RANGAP1, RANGRF, RAP1A, RAP1GAP2, RAP2C, RAPGEF2, RAPH1, RAPSN, RARA, RARB, RARS1, RASA1, RASA2, RASA3, RASA4, RASAL1, RASAL2, RASAL3, RASGRP4, RASSF1, RASSF2, RASSF3,
RASSF5, RASSF7, RAVER1, RAVER2, RB1CC1, RBBP6, RBBP9, RBFOX1, RBFOX2, RBFOX3, RBL2, RBM19, RBM22, RBM24, RBM25, RBM27, RBM3, RBM4, RBM42, RBM44, RBM45, RBM8A, RBMS3, RBP5, RBP7,
RBPJ, RBPMS, RC3H2, RCAN1, RCAN2, RCAN3, RCBTB1, RCC1, RCCD1, RCHY1, RDH10, RDH8, RDM1, RDX, RECQL4, RECQL5, REEP1, REG3A, REG3G, REG4, RELA, RELB, RELN, RELT, REN,
REPS2, RET, RFC4, RFFL, RFK, RFLNB, RFTN1, RFWD3, RFXANK, RGCC, RGN, RGS1, RGS10, RGS11, RGS12, RGS13, RGS14, RGS16, RGS17, RGS18, RGS19, RGS2, RGS20, RGS21, RGS22,
RGS3, RGS4, RGS5, RGS6, RGS7, RGS7BP, RGS8, RGS9, RHEBL1, RHOH, RHPN2, RIC8A, RIC8B, RIDA, RIF1, RIGI, RILPL1, RILPL2, RIMKLA, RIMKLB, RIN1, RIN2, RING1, RIOX2, RIPK1,
RIPK2, RIPOR1, RIPOR2, RITA1, RLIM, RMDN2, RMI2, RNF10, RNF111, RNF112, RNF114, RNF123, RNF126, RNF130, RNF135, RNF14, RNF144B, RNF151, RNF167, RNF168, RNF17, RNF182, RNF187, RNF19A, RNF19B,
RNF208, RNF213, RNF216, RNF220, RNF31, RNF34, RNF39, RNF4, RNF6, RNF7, RNH1, RNPS1, RO60, ROBO1, ROPN1, ROPN1B, ROPN1L, ROR1, RP2, RP9, RPAIN, RPAP2, RPGRIP1L, RPH3AL, RPL10A,
RPL11, RPL13, RPL13A, RPL14, RPL18, RPL19, RPL21, RPL22, RPL23, RPL23A, RPL28, RPL3, RPL30, RPL32, RPL34, RPL35, RPL36, RPL4, RPL5, RPL7, RPL7A, RPL8, RPL9, RPLP0, RPLP1,
RPRM, RPS10, RPS11, RPS14, RPS15, RPS15A, RPS18, RPS19, RPS19BP1, RPS2, RPS20, RPS21, RPS23, RPS24, RPS25, RPS27A, RPS28, RPS29, RPS3, RPS3A, RPS6, RPS6KA1, RPS6KA2, RPS6KA3, RPS6KA4,
RPS6KA5, RPS6KB2, RPS6KC1, RPS6KL1, RPS7, RPS8, RPS9, RPSA, RPTOR, RRAGA, RRAGB, RRAGC, RRAGD, RREB1, RRM1, RRM2, RRM2B, RRP8, RSRC1, RTCB, RTP3, RTP4, RTRAF, RTTN, RUFY1,
RUNX1, RUNX1T1, RUNX2, RUNX3, RUSC1, RUVBL1, RUVBL2, RWDD3, RYBP, RYK, RYR1, S100A11, S100A12, S100A13, S100A14, S100A16, S100A3, S100A6, S100A7, S100A7A, S100B, S100P, SACK1D, SACS, SAFB2,
SALL1, SALL4, SAMD1, SAMD4A, SAMD4B, SAMD9, SAP18, SAP25, SAPCD2, SARM1, SARS1, SART1, SART3, SASH3, SAT2, SATB2, SAV1, SBDS, SBK1, SBK2, SBSN, SCAI, SCAPER, SCEL, SCGN,
SCIN, SCN3A, SCP2, SCRN1, SCYL1, SCYL3, SDC1, SDCBP, SDCBP2, SDF4, SDR9C7, SDS, SDSL, SEC14L2, SEC16A, SEC23IP, SEC31A, SELENOM, SELENOW, SELP, SEMA6D, SENP1, SENP3, SENP6, SENP8,
SEPHS1, SEPSECS, SEPTIN1, SEPTIN10, SEPTIN11, SEPTIN14, SEPTIN2, SEPTIN3, SEPTIN7, SEPTIN8, SEPTIN9, SERAC1, SERBP1, SERGEF, SERPINA9, SERPINB1, SERPINB10, SERPINB11, SERPINB12, SERPINB13, SERPINB2, SERPINB3, SERPINB4, SERPINB5, SERPINB6,
SERPINB7, SERPINB9, SERTAD2, SESN2, SET, SETD1B, SETD6, SETDB1, SETSIP, SETX, SFN, SFPQ, SFRP4, SFTA3, SGCA, SGCB, SGCD, SGCG, SGCZ, SGIP1, SGK1, SGO1, SGTA, SH2B2, SH2D1A,
SH2D2A, SH2D3C, SH2D4A, SH3BGRL, SH3BGRL3, SH3BP1, SH3BP4, SH3BP5, SH3GL1, SH3GLB1, SH3GLB2, SH3PXD2A, SH3PXD2B, SHANK1, SHANK3, SHARPIN, SHMT1, SHOC2, SHPK, SHQ1, SHROOM1, SHROOM3, SHROOM4, SIAH1, SIAH2,
SIK2, SIK3, SIN3A, SIN3B, SIPA1L1, SIRT1, SIRT2, SIRT7, SIVA1, SIX1, SIX2, SIX4, SIX5, SKA3, SKAP1, SKAP2, SKI, SKIC3, SKIC8, SKOR1, SKOR2, SKP2, SLA2, SLAIN2, SLBP,
SLC11A2, SLC17A3, SLC17A5, SLC23A1, SLC23A2, SLC24A4, SLC25A20, SLC25A24, SLC26A7, SLC2A10, SLC2A2, SLC2A4RG, SLC30A1, SLC30A2, SLC30A3, SLC30A4, SLC30A7, SLC3A2, SLC40A1, SLC46A1, SLC4A1AP, SLC67A1, SLC6A11, SLC6A3, SLC7A5,
SLC7A6OS, SLC7A8, SLC9A1, SLFN11, SLIT2, SLK, SLU7, SLX4, SMAD1, SMAD2, SMAD3, SMAD4, SMAD5, SMAD6, SMAD7, SMAD9, SMAP1, SMAP2, SMC1A, SMC1B, SMC2, SMC3, SMC4, SMCP, SMG1,
SMG5, SMG6, SMG7, SMNDC1, SMOX, SMTN, SMU1, SMURF1, SMURF2, SMYD1, SMYD2, SMYD3, SNAI1, SNAI2, SNAP23, SNAP25, SNAP29, SNAPC2, SNCA, SNCAIP, SNCB, SNCG, SND1, SNF8, SNIP1,
SNPH, SNRK, SNRNP25, SNRNP40, SNRNP48, SNRPA, SNRPD3, SNTA1, SNTB1, SNTB2, SNTG1, SNTG2, SNX1, SNX14, SNX15, SNX17, SNX19, SNX2, SNX27, SNX3, SNX4, SNX6, SNX9, SOCS1, SOCS2,
SOCS3, SOCS4, SOCS5, SOCS6, SOCS7, SOD1, SOD3, SOHLH1, SORBS1, SOX11, SOX15, SOX2, SOX4, SOX7, SOX8, SP1, SP100, SP140, SP3, SP4, SP7, SPA17, SPAG1, SPAG17, SPAG4,
SPAG5, SPAG9, SPANXB1, SPANXC, SPANXD, SPARC, SPART, SPAST, SPATA13, SPATA17, SPATA18, SPATA2, SPATA24, SPATA4, SPATC1, SPATS2, SPATS2L, SPDYC, SPECC1L, SPEM1, SPG11, SPG21, SPHK1, SPIB, SPICE1,
SPINK5, SPINT2, SPMIP4, SPOCK1, SPR, SPRED1, SPRED2, SPRR1A, SPRR1B, SPRR2A, SPRR2B, SPRR2D, SPRR2E, SPRR2F, SPRR2G, SPRR3, SPRY3, SPRY4, SPSB1, SPSB2, SPSB4, SPTB, SPTBN1, SPTBN2, SPTBN4,
SPTBN5, SPZ1, SQSTM1, SRA1, SRC, SRCIN1, SREBF1, SREBF2, SRF, SRGAP1, SRGAP2, SRGAP3, SRI, SRMS, SRP14, SRP19, SRP54, SRP68, SRP72, SRPK1, SRPK2, SRPRB, SRPX2, SRR, SRRT,
SRSF1, SRSF10, SRSF2, SRSF3, SRSF5, SRSF7, SRY, SSBP2, SSC5D, SSH1, SSH2, SSH3, SSPOP, SSRP1, SSTR1, SSTR2, SSTR3, SSTR4, SSU72, SSUH2, ST13, ST6GALNAC6, STAB2, STAM2, STAMBP,
STAP1, STAP2, STARD3, STARD9, STAT1, STAT2, STAT3, STAT4, STAT5B, STAT6, STAU1, STC1, STH, STIL, STK10, STK11, STK11IP, STK16, STK24, STK25, STK26, STK3, STK35, STK36, STK38,
STK38L, STK39, STK4, STK40, STMN1, STMN2, STMN3, STMN4, STMND1, STOM, STON2, STOX1, STPG1, STRA8, STRADA, STRADB, STRAP, STRBP, STRIP1, STRIP2, STRN, STRN4, STUB1, STX16, STXBP1,
STXBP4, STXBP5, STXBP5L, STXBP6, STYX, SUCLG1, SUDS3, SUFU, SUGT1, SULT1C2, SULT1C3, SULT2B1, SULT6B1, SUMO1, SUMO3, SV2A, SVEP1, SVIL, SWAP70, SYAP1, SYK, SYMPK, SYNE1, SYNE2, SYNGAP1,
SYNPO, SYNRG, SYTL2, SYTL4, TAB1, TAB3, TACC1, TACC2, TACC3, TACR1, TACR3, TADA1, TAF10, TAF15, TAF4, TAF4B, TAF6, TAF7L, TAFA2, TAGLN, TALDO1, TANK, TAOK2, TAOK3, TARBP2,
TARDBP, TARS1, TARS3, TASOR2, TAX1BP3, TBC1D10B, TBC1D15, TBC1D24, TBC1D32, TBC1D4, TBCA, TBCB, TBCC, TBCCD1, TBCD, TBCE, TBCEL, TBK1, TBP, TBPL1, TBPL2, TBX20, TBX5, TBXT, TCF12,
TCF3, TCF7L2, TCHP, TCOF1, TCTN2, TDP1, TDP2, TDRD1, TDRD3, TDRD6, TDRD7, TDRP, TEAD1, TECRL, TEKT1, TEKT2, TEKT4, TEKT5, TELO2, TENM1, TENM4, TENT2, TENT4A, TENT4B, TEP1,
TERF1, TERF2, TERF2IP, TES, TESC, TESK2, TESMIN, TESPA1, TET3, TEX10, TEX14, TEX19, TFAP2A, TFCP2L1, TFDP3, TFE3, TFEB, TFEC, TFG, TFIP11, TFPT, TFR2, TGFB1, TGFB1I1, TGFBRAP1,
TGM3, TGM4, TGM5, TGM6, TGS1, TH, THAP11, THEMIS, THEMIS2, THG1L, THNSL1, THNSL2, THOC1, THOC5, THOC7, THOP1, THSD1, THUMPD3, THYN1, TIA1, TIAL1, TIMCC, TINAGL1, TIPE1, TIPE2,
TIPIN, TIPRL, TIRAP, TJP1, TJP2, TKTL1, TKTL2, TLE1, TLN1, TLN2, TLR2, TLR3, TLR4, TLR7, TLR9, TLX2, TMC6, TMC8, TMCO6, TMEM127, TMEM18, TMEM214, TMEM250, TMEM259, TMEM86B,
TMSB10, TMSB4Y, TMT1A, TMT1B, TMUB1, TNFAIP1, TNFAIP3, TNFAIP8, TNFRSF8, TNFSF11, TNFSF13, TNFSF13B, TNFSF14, TNIK, TNIP1, TNIP2, TNK1, TNK2, TNKS2, TNMD, TNPO1, TNPO2, TNPO3, TNR, TNRC18,
TNS1, TNS3, TNS4, TOB1, TOB2, TOLLIP, TOM1, TOM1L1, TOMM34, TOMM40, TONSL, TOP2B, TOPBP1, TOR1AIP2, TP53, TP53BP1, TP53BP2, TP53I13, TP53TG5, TP63, TPD52, TPD52L1, TPGS1, TPGS2, TPP2,
TPPP, TPPP2, TPPP3, TPR, TPRG1, TPRKB, TPT1, TPX2, TRADD, TRAF1, TRAF2, TRAF4, TRAF5, TRAF6, TRAK1, TRAK2, TRAPPC2L, TRDMT1, TRDN, TRERF1, TRIB1, TRIB2, TRIM10, TRIM11, TRIM16,
TRIM16L, TRIM2, TRIM21, TRIM22, TRIM25, TRIM27, TRIM29, TRIM3, TRIM32, TRIM34, TRIM35, TRIM37, TRIM4, TRIM41, TRIM45, TRIM47, TRIM5, TRIM50, TRIM55, TRIM56, TRIM6, TRIM62, TRIM63, TRIM67, TRIM68,
TRIM69, TRIM7, TRIM8, TRIM9, TRIOBP, TRIP10, TRIP12, TRIP4, TRIP6, TRMT44, TRNAU1AP, TRO, TROAP, TRUB2, TSACC, TSC1, TSC2, TSC22D1, TSC22D4, TSEN2, TSG101, TSGA10, TSLIG3B, TSN, TSNAX,
TSPAN1, TSPO, TSPOAP1, TSPY2, TSPY4, TSPY8, TSPYL2, TSSK1B, TSSK2, TSSK3, TSSK4, TSSK6, TSTD1, TTBK1, TTC1, TTC17, TTC21B, TTC28, TTC5, TTF1, TTF2, TTI1, TTI2, TTLL1, TTLL11,
TTLL4, TTLL5, TTLL6, TTLL7, TTLL9, TTR, TUB, TUBA3E, TUBAL3, TUBB1, TUBB2A, TUBB2B, TUBB3, TUBB6, TUBB8, TUBD1, TUBG1, TUBGCP3, TUBGCP5, TUFT1, TULP1, TULP2, TULP4, TUT4, TWF1,
TWF2, TWIST2, TXK, TXLNA, TXLNB, TXN, TXNDC2, TXNDC8, TXNDC9, TXNIP, TXNL1, TYK2, TYMS, TYR, TYW1, U2AF1L4, UACA, UAP1, UBA1, UBA5, UBA6, UBAC1, UBAP1, UBASH3B, UBD,
UBE2A, UBE2B, UBE2C, UBE2D1, UBE2E3, UBE2F, UBE2G1, UBE2H, UBE2I, UBE2J1, UBE2K, UBE2L3, UBE2M, UBE2N, UBE2NL, UBE2O, UBE2Q2, UBE2R2, UBE2S, UBE2T, UBE2U, UBE2V2, UBE2W, UBE2Z, UBE3A,
UBE3B, UBE3C, UBE3D, UBE4A, UBE4B, UBIAD1, UBL4B, UBL5, UBP1, UBQLN1, UBQLN2, UBQLN4, UBR4, UBR5, UBTD2, UBTFL1, UBXN1, UBXN11, UBXN4, UBXN6, UCHL1, UCHL3, UCKL1, UFL1, UFM1,
UFSP2, ULK1, ULK3, UMODL1, UMPS, UNC13A, UNC13B, UNC13C, UNC45A, UNC45B, UNC5CL, UNKL, UPF1, UPF2, UPF3A, UPF3B, UPRT, URGCP, URI1, UROD, USH1C, USH2A, USP10, USP11, USP14,
USP15, USP16, USP2, USP21, USP25, USP32, USP33, USP34, USP4, USP40, USP47, USP48, USP6, USP8, USP9X, USP9Y, UTP11, UTP15, UTP20, UTRN, UVRAG, UXT, VAMP7, VAMP8, VASH1,
VASH2, VASP, VAX2, VBP1, VCP, VCPIP1, VCPKMT, VEGFA, VEZF1, VEZT, VGLL2, VIL1, VIM, VIPAS39, VMAC, VPS25, VPS28, VPS29, VPS33B, VPS37A, VPS37B, VPS4A, VPS4B, VRK1, VRK2,
VRK3, VSX2, VTI1B, WAPL, WARS1, WASF3, WBP11, WDFY3, WDHD1, WDR1, WDR11, WDR13, WDR18, WDR19, WDR26, WDR4, WDR47, WDR55, WDR6, WDR62, WDR72, WDR77, WDR83, WEE1, WEE2,
WHAMM, WHRN, WIPI1, WIPI2, WNK1, WNK2, WNK3, WNK4, WNT1, WNT11, WNT16, WNT2, WNT4, WRAP53, WRAP73, WT1, WWC1, WWOX, WWP1, WWP2, WWTR1, XBP1, XIAP, XPA, XPC,
XPNPEP1, XPO1, XPO4, XPO5, XPO6, XPO7, XPOT, XRCC2, XRCC3, XRN1, XRRA1, YAF2, YAP1, YARS1, YBX1, YBX2, YBX3, YEATS4, YES1, YKT6, YLPM1, YWHAB, YWHAH, YWHAQ, YWHAZ,
YY1AP1, ZAP70, ZAR1, ZAR1L, ZBED4, ZBP1, ZBTB14, ZBTB25, ZBTB26, ZBTB33, ZBTB42, ZBTB48, ZC3H12A, ZC3H14, ZC3H15, ZC3HAV1, ZC4H2, ZCCHC2, ZCCHC7, ZDHHC17, ZDHHC9, ZEB1, ZFAND2A, ZFAND5, ZFAND6,
ZFP36, ZFP36L2, ZFP42, ZFPM1, ZFPM2, ZFR, ZFYVE16, ZFYVE19, ZHX2, ZIC1, ZIC2, ZIC3, ZKSCAN3, ZMIZ1, ZMYM4, ZMYND10, ZMYND15, ZMYND19, ZNF146, ZNF174, ZNF175, ZNF185, ZNF260, ZNF263, ZNF268,
ZNF274, ZNF318, ZNF322, ZNF346, ZNF354C, ZNF365, ZNF383, ZNF385A, ZNF394, ZNF395, ZNF396, ZNF397, ZNF415, ZNF425, ZNF436, ZNF438, ZNF480, ZNF540, ZNF606, ZNF622, ZNF638, ZNF641, ZNF655, ZNF703, ZNF746,
ZNF830, ZNRF2, ZNRF4, ZP3, ZPR1, ZRANB1, ZW10, ZWINT, ZYX

Gene set: cytoplasm
All of the contents of a cell excluding the plasma membrane and nucleus, but including other subcellular structures. (Gene Ontology, GO_0005737)
Link: http://amigo.geneontology.org/amigo/term/GO:0005737
